Organism: Mus musculus
Source: miEAA, GO Annotations indirect mature

microRNAs (2):
mmu-miR-297a-5p mmu-miR-694

microRNA set: epinephrine uptake (GO:0051625)
